Gene set: Behavioral variant of frontotemporal dementia ORPHA:275864
Species: Homo sapiens
Database: Enrichr library Orphanet Augmented 2021
Set type: genes associated with a disease
Resource: http://www.orphadata.org/

Genes (109):
ADAM9, ANXA4, ANXA5, ANXA7, APLP2, ARF4, ARL8B, ATP6AP1, ATP6AP2, ATP6V0D1, ATP6V0E1, ATP6V1A, ATP6V1C1, ATP6V1D, ATP6V1E1, ATP6V1H, BCAP31, C9orf72, CD164, CD59, CD63, CD9, CDC50A, CHMP2B, CHMP3,
CHMP5, CREBL2, CREG1, CST3, CTSB, CTSD, CTSL, CYFIP1, DUSP3, EFR3A, ERLEC1, FTL, FUCA1, GBA1, GDE1, GINM1, GNS, GOLGA5, GPR107, GRN, GSN, HADHB, HEXB, IL13RA1, LAMP1,
LAMP2, LAPTM4A, LRPAP1, MAPT, MYOF, NBR1, NEU1, NPC2, NPTN, OS9, PDCD6IP, PDXK, PLEKHB2, PSAP, PSEN1, PTTG1IP, RAB10, RAB14, RAB18, RAB1A, RAB2A, RAB5A, REEP3, REEP5, RNF13,
RPN1, SCARB2, SDC4, SDCBP, SEL1L, SEMA3C, SERINC1, SERINC3, SGPL1, SLC17A5, SLC35F6, SLC49A4, SMPDL3A, SPPL2A, SQSTM1, SRXN1, STX12, SYPL1, TAX1BP1, TAX1BP3, TM9SF2, TMBIM6, TMED10, TMED7, TMEM106B,
TMEM59, TMEM9B, TREM2, TWF1, UBC, UEVLD, VAMP3, VCP, WSB2
